Organism: Homo sapiens
Source: Orphanet rare diseases and associated genes

Associated genes (1):
- CPOX (coproporphyrinogen oxidase): disease-causing germline mutation(s), PMID:23236641

Disease: Hereditary coproporphyria
A rare acute hepatic porphyria characterized by neurovisceral attacks and, more rarely, skin lesions.
Identifier: ORPHA:79273
Parent terms: is a Acute hepatic porphyria
